sister chromatid biorientation
Caenorhabditis elegans, Gene Ontology annotations

The cell cycle process in which sister chromatids establish stable attachments to microtubules emanating from opposite spindle poles.

Identifier: GO:0031134
Synonyms: chromosome biorientation; sister kinetochore biorientation
Parent terms: is a attachment of spindle microtubules to kinetochore; part of sister chromatid segregation
Aspect: biological process
Evidence codes: IMP mutant phenotype

Genes annotated directly (2):
- cls-2 (Protein CLASP-2;TOG domain-containing protein): involved in, IMP PMID:15854912
- hcp-1 (HoloCentric chromosome binding Protein): involved in, IMP PMID:15854912
